# Caaap

Organism: Caenorhabditis elegans
Source: Alliance of Genome Resources curated wild-type expression

embryonic cell

Genes expressed here (2):
- hlh-2 (Helix-loop-helix protein hlh-2): (Nematoda Life Stage, immunohistochemistry) PMID:9187144
- pal-1 (Homeobox protein pal-1): (Nematoda Life Stage, immunohistochemistry) PMID:11133155

Identifier: WBbt:0006267
Parent terms: is a embryonic cell
